# sucrose biosynthetic process (GO:0005986)

Organism: Mus musculus
Source: miEAA, GO Annotations indirect mature

microRNAs (2):
- mmu-miR-412-3p
- mmu-miR-1983
